RFC3 (Saccharomyces cerevisiae): relations recorded in curated interaction databases

RFC3 interacts with CCT8 (IntAct) [PMID 11805837]; DSN1 (BioGRID) [PMID 21107429]; IMD3 (IntAct) [PMID 16429126]; MAP2 (IntAct/BioGRID) [PMID 11805837]; PAB1 (IntAct) [PMID 16429126]; RFC1 (IntAct/BioGRID) [PMID 15201901, 16429126, 16554755]; RFC2 (IntAct/BioGRID) [PMID 8995429, 10913172, 11432854, 11805826, 11805837, 12390024 and 7 more]; RFC4 (IntAct/BioGRID) [PMID 8063832, 11283351, 11805837, 14530260, 15201901, 16429126 and 1 more]; RFC5 (IntAct/BioGRID) [PMID 11805826, 11805837, 15201901, 16429126, 16554755]; RPN2 (IntAct) [PMID 11805837]; RRP8 (IntAct) [PMID 16429126]; SLF1 (BioGRID) [PMID 22271760]; TOP1 (IntAct) [PMID 16429126]; USO1 (IntAct) [PMID 16429126].
RFC3 is in a complex with RFC1 (IntAct) [PMID 14681455, 15952889]; RFC2 (IntAct) [PMID 14681455, 15952889, 15964801, 23499004, 26212319]; RFC4 (IntAct) [PMID 14681455, 15952889, 15964801, 23499004, 26212319]; RFC5 (IntAct) [PMID 14681455, 15952889, 15964801, 23499004, 26212319].